Organism: Mus musculus
Source: MSigDB 2026.2.Mm, GO molecular function

Members (62):
Aim2, Asgr1, Asgr2, C1qtnf6, Cd14, Cd180, Cd207, Cd209a, Cd209b, Cd209c, Cd209d, Cd209e, Cd209g, Cd36, Clec10a, Clec12a, Clec4a2, Clec4d, Clec4e, Clec4f, Clec4g, Clec4n, Clec7a, Colec12, Dhx16,
Dmbt1, Fcer2a, Fcna, Fcnb, Gzmk, Ifih1, Ly96, Mbl2, Msr1, Nlrp1a, Nlrp1b, Nlrp6, Nod1, Nod2, Pglyrp1, Pglyrp2, Pglyrp3, Pglyrp4, Ptafr, Pycard, Rigi, Scarb1, Tlr1, Tlr2, Tlr3,
Tlr4, Tlr5, Tlr6, Tlr7, Tlr8, Tlr9, Trim12c, Trim30a, Trim30c, Trim30d, Trim5, Zbp1

Gene list: GOMF_PATTERN_RECOGNITION_RECEPTOR_ACTIVITY
pattern recognition receptor activity
Exact source: GO:0038187
